plasma membrane tubulation
Homo sapiens, Harmonizome dataset GO Biological Process Annotations 2025

Link: http://amigo.geneontology.org/amigo/term/GO:0097320
Set type: biological process
Association: gene-biological process associations from curated gene annotations
Measurement: association by literature curation

Genes (14):
- BIN2 (bridging integrator 2)
- BIN3 (bridging integrator 3)
- CAVIN2 (caveolae associated protein 2)
- CHMP4B (charged multivesicular body protein 4B)
- EHD2 (EH domain containing 2)
- FNBP1L (formin binding protein 1 like)
- MICALL1 (MICAL like 1)
- PACSIN1 (protein kinase C and casein kinase substrate in neurons 1)
- PACSIN2 (protein kinase C and casein kinase substrate in neurons 2)
- PACSIN3 (protein kinase C and casein kinase substrate in neurons 3)
- SNX18 (sorting nexin 18)
- SNX33 (sorting nexin 33)
- SNX9 (sorting nexin 9)
- WHAMM (WASP homolog associated with actin, golgi membranes and microtubules)
